Organism: Homo sapiens
Source: Harmonizome dataset Pathway Commons Protein-Protein Interactions
Set type: interacting protein
Association: protein-protein associations from low-throughput or high-throughput protein-protein interaction data
Measurement: association by data aggregation

Genes (23):
- CSK (C-terminal Src kinase)
- PRKCQ (protein kinase C theta)
- LAT (linker for activation of T cells)
- CD86 (CD86 molecule)
- IL2RA (interleukin 2 receptor subunit alpha)
- IL2RG (interleukin 2 receptor subunit gamma)
- SHC1 (SHC adaptor protein 1)
- IL2RB (interleukin 2 receptor subunit beta)
- VAV1 (vav guanine nucleotide exchange factor 1)
- CD8A (CD8 subunit alpha)
- LCP2 (lymphocyte cytosolic protein 2)
- CD3D (CD3 delta subunit of T-cell receptor complex)
- CD28 (CD28 molecule)
- PTPN6 (protein tyrosine phosphatase non-receptor type 6)
- GRAP2 (GRB2 related adaptor protein 2)
- IL2 (interleukin 2)
- JUN (Jun proto-oncogene, AP-1 transcription factor subunit)
- PAG1 (phosphoprotein membrane anchor with glycosphingolipid microdomains 1)
- ST3GAL4 (ST3 beta-galactoside alpha-2,3-sialyltransferase 4)
- ELAVL1 (ELAV like RNA binding protein 1)
- CD247 (CD247 molecule)
- LCK (LCK proto-oncogene, Src family tyrosine kinase)
- CD80 (CD80 molecule)

Gene list: CD8B
CD8b molecule. The CD8 antigen is a cell surface glycoprotein found on most cytotoxic T lymphocytes that mediates efficient cell-cell interactions within the immune system. The CD8 antigen, acting as a coreceptor, and the T-cell receptor on the T lymphocyte recognize antigens displayed by an antigen presenting cell (APC) in the context of class I MHC molecules. The functional coreceptor is either a homodimer composed of two alpha chains, or a heterodimer composed of one alpha and one beta chain. Both alpha and beta chains share significant homology to immunoglobulin variable light chains. This gene encodes the CD8 beta chain isoforms. Multiple alternatively spliced transcript variants encoding distinct membrane associated or secreted isoforms have been described. A pseudogene, also located on chromosome 2, has been identified. [provided by RefSeq, May 2010] (NCBI Entrez Gene Database, 926)
Link: http://www.ncbi.nlm.nih.gov/gene/926
